# Axial Length, Eye

Organism: Homo sapiens
Source: Enrichr library PhenGenI Association 2021
Set type: genes mapped to variants associated with a trait
Resource: https://www.ncbi.nlm.nih.gov/gap/phegeni

Genes (31):
ZNF469 CACNA1D TP63 SOX1 BMP2 HMGA2 DYNC2I2 TEX29 ADGRA2 GJD2 CMSS1 TECRL IFNNP TPRG1-AS2 STAU2 LARGE2 RIMKLBP2 ZC3H11B HACD4 MIR1233-2 RSPO1 RPL12P4 MIR6074 LAMA2 TIMELESS
OR4A43P OR4A40P DOK5 BANP CDH4 MIR8062
